Organism: Mus musculus
Source: MouseCyc, ConsensusPathDB

Genes (6):
- Ada (adenosine deaminase)
- Adad1 (adenosine deaminase domain containing 1)
- Pnp (purine-nucleoside phosphorylase)
- Adad2 (adenosine deaminase domain containing 2)
- Adarb1 (adenosine deaminase, RNA-specific, B1)
- Pnp2 (purine-nucleoside phosphorylase 2)

Pathway: purine ribonucleosides degradation to ribose-1-phosphate
